Organism: Homo sapiens
Source: ChEA3 tissue library, endocrine glands
Content: genes co-expressed with the factor in samples of this tissue

Co-expressed genes (300):
PGLS, PCGF2, CCDC124, MEA1, GPX4, SHISA4, MPV17, TRAPPC1, ENDOG, CHMP1A, PANK4, ARAF, CCDC61, UBL7, RPL8, PIGU, TARBP2, IFRD2, DHPS, MAP1LC3A, GMDS, MAP6, DUS1L, TMEM175, HYI,
PRKCSH, SLC33A2, SAT2, CRYL1, STX4, HDAC8, PSMC5, USF2, RAB34, NINJ1, LDOC1, MTIF3, FASTK, FAM50A, FTLP14, FLYWCH1, MLF2, RNF167, SNU13, CORO1B, WASHC1, SPATA24, FOXP4, MOCS2, MAP3K11,
DDAH2, IDUA, ZBTB47, WASHC3, SWI5, PCBD1, EIF3G, PTPA, ACOT1, RNF126, SIRT3, FBXW5, MSRB2, TSR3, DERA, SCGB3A2, EVPLL, CFAP298, PAK4, MIER2, APEH, TLE5, CIB2, DUSP23, HSPB1,
CAPNS1, AUP1, SGTA, PEX39, TMEM219, ANXA11, DNAJB5, ANTKMT, RUVBL2, TMUB1, DYNC2I2, GGCT, LHPP, MAF1, TUBGCP2, GPR4, LSM4, CREB3L4, SHARPIN, OTUD5, RPS2P28, SH3GL1, TLE2, RELA, GSTO1,
FZR1, STXBP2, HDAC10, NDUFB7, ACBD4, RPL26P30, BCRP2, CIZ1, MEN1, FAAP20, GTF3C5, AKR1A1, RPS16, HEBP1, POLRMT, SHKBP1, MRPL53, PIERCE2, RP11-122G18.7, RTL8A, RPL28, DDX54, GALT, RPUSD3, LPCAT4,
EEF1DP1, PANX2, TIMM8BP2, NR2F6, INO80B, GPR108, INO80E, CFAP57, DDRGK1, RP3-393P12.1, RP11-229P13.27, GTF3A, ATP13A1, SERPINB1, WBP2, TPI1P2, RP11-624L12.1, MRPL28, KAT5, MRPL4, IPPK, ZNF777, RAD23A, SH3GLB2, POTEJ,
TMEM54, NELFB, BCKDHA, MIF4GD, GPS1, PIH1D1, FTLP2, SSBP4, LYPLA2, GSTP1, SPOUT1, XXBAC-BPG246D15.9, ATP13A5, SLC35H1, TRAPPC2L, LA16C-60G3.7, PQBP1, PRR14, CTC-428G20.1, PPM1M, GTF3C6, GAPDHP44, DBNDD2, POLR3H, PTGES2,
NRGN, AC083873.4, COX7A2P1, PPP1R16A, SPR, PRDM6, IFT27, SERF1B, TATDN3, GORASP2, SP2, GSDMD, ARG2, PGD, MARS1, RPSAP5, RP11-112J1.1, IMP3, RPL14, RPL7AP4, BBLN, NFKB2, AC006978.6, RPL13AP6, CACNB3,
PNPLA6, UBE2M, COX6B1P4, AIFM3, XXYAC-YRM2136_A.2, ABC7-42391500H16.4, NMRK2, CCDC92, TNFSF12, ST13P5, SCRN2, AKR7A2, CCDC22, TMEM160, NR1H2, FKBP8, MRPS7, PPP6R1, EDF1, NACAD, NSMF, HSPE1P8, NAA80, CTNND2, NCOR1P1,
GOLGA8G, RNF7P1, RBMX2, CUEDC1, P2RY11, BPIFA1, RPL29, MED15P1, RP11-569G9.7, LSR, RPSAP14, RPL23AP81, MED15P7, GS1-388B5.1, OR4A46P, RP1-172I22.1, AC073869.2, AC018865.5, RP11-20O24.1, RBKS, RP11-863K10.4, CEP131, AKR1B1P1, PSME1, MRPS15,
RP11-597A11.3, SSNA1, DBI, HMGN1P38, HSF1, RP11-210H10__A.1, ARRDC5, TRADD, MXD4, GAPDHP75, GAMT, RPL29P3, RP11-404G16.2, AIP, ST13P13, RP11-685B14.1, NIPSNAP1, PPP4C, ZNF513, CUTA, SIGIRR, CRTC2, BECN1, STN1, GLT8D1,
PRDX1P1, RPL4P5, ZNF428, MBD3, LDHAP4, NME3, RPS3AP26, B4GALT7, CTD-2620I22.2, ANO8, MTND2P21, CSNK1G2, RPSAP9, ACY1, ITGB1BP1, PRPF6, KEAP1, GOLGA8S, ARPC4, RANBP3, ADAP1, ANO10, ATP5MF-PTCD1, ATN1, CRADD

Transcription factor: HMG20B (high mobility group 20B)
